phosphoprotein phosphatase activity
Rattus norvegicus, Gene Ontology annotations

Catalysis of the reaction: a phosphoprotein + H2O = a protein + phosphate. Together with protein kinases, these enzymes control the state of phosphorylation of cellular proteins and thereby provide an important mechanism for regulating cellular activity.

Identifier: GO:0004721
Synonyms: phosphoprotein phosphohydrolase activity; protein phosphatase activity
Parent terms: is a phosphatase activity; is a catalytic activity, acting on a protein
Child terms with annotated genes: protein serine/threonine phosphatase activity (93); protein tyrosine phosphatase activity (102); protein tyrosine/serine/threonine phosphatase activity (54); protein tyrosine/threonine phosphatase activity (7); transmembrane receptor protein phosphatase activity (5); MAP kinase phosphatase activity (19); [3-methyl-2-oxobutanoate dehydrogenase (lipoamide)]-phosphatase activity (1); myosin-light-chain-phosphatase activity (2); [phosphorylase] phosphatase activity (3); [acetyl-CoA carboxylase]-phosphatase activity (1); histone phosphatase activity (3)
Aspect: molecular function
Evidence codes: IBA biological aspect of ancestor; IDA direct assay; IEA electronic annotation; IMP mutant phenotype; ISO sequence orthology; ISS sequence or structural similarity

Genes annotated directly (22):
- Ppp1r3b (protein phosphatase 1, regulatory subunit 3B): contributes to, IDA PMID:11716774; IDA PMID:15752363; IDA PMID:7720853
- Ctdspl2 (CTD small phosphatase like 2): enables, IBA; ISO
- Ppp1r3c (protein phosphatase 1, regulatory subunit 3C): contributes to, IDA PMID:11716774; IDA PMID:15752363
- Ppp2cb (protein phosphatase 2 catalytic subunit beta): enables, IDA PMID:9792806
- Dusp12 (dual specificity phosphatase 12): enables, IDA PMID:10913113; IEA
- Ppp1r12a (protein phosphatase 1, regulatory subunit 12A): enables, IDA PMID:8543033
- Ppp1ca (protein phosphatase 1 catalytic subunit alpha): enables, IDA PMID:7720853; IEA; ISO
- Acp2 (acid phosphatase 2, lysosomal): enables, IDA PMID:7686862
- Ppm1f (protein phosphatase, Mg2+/Mn2+ dependent, 1F): enables, IDA PMID:16844074
- Ptpa (protein phosphatase 2 phosphatase activator): contributes to, ISO
- Ppp1r3d (protein phosphatase 1, regulatory subunit 3D): contributes to, IDA PMID:11716774 | enables, IEA
- Ppp2r2a (protein phosphatase 2, regulatory subunit B, alpha): contributes to, IEA; ISO
- Cdc25a (cell division cycle 25A): enables, IDA PMID:10373478; ISO
- Ppp2ca (protein phosphatase 2 catalytic subunit alpha): contributes to, ISO | enables, IDA PMID:15728831
- Ssh1 (slingshot protein phosphatase 1): enables, IBA; IEA; ISO
- Ppp1r3e (protein phosphatase 1, regulatory subunit 3E): contributes to, IDA PMID:15752363 | enables, IEA
- Ppm1h (protein phosphatase, Mg2+/Mn2+ dependent, 1H): enables, ISS; IEA; ISO
- Ppp1cb (protein phosphatase 1 catalytic subunit beta): enables, IDA PMID:7720853; IEA
- Ppp5c (protein phosphatase 5, catalytic subunit): enables, IMP PMID:8077208; IDA PMID:8602837; IDA PMID:9383998; IEA; 1 more
- Ppm1a (protein phosphatase, Mg2+/Mn2+ dependent, 1A): enables, IDA PMID:16844074; IEA; ISO
- Ppp3ca (protein phosphatase 3 catalytic subunit alpha): enables, IDA PMID:1322410; ISO
- Ppp2r1a (protein phosphatase 2 scaffold subunit A alpha): contributes to, ISO

Genes annotated directly: enables, ISS; ISO (4):
Cdc25b, Ctdnep1, Mtm1, Pdxp

Genes annotated directly: enables, IEA (25):
Cdkn3 Ctdp1 Dnajc6 Dusp7 Dusp9 Ilkap LOC134478873 Phlpp1 Phlpp2 Pp2d1 Ppef1 Ppef2 Ppm1d Ppm1e Ppm1j Ppm1n Pptc7 Ptpmt1 Ssu72 Tab1 Tns1 Tns2 Tns3 Tpte2 Ublcp1

Genes annotated directly: enables, ISO (9):
Dusp2 Dusp3 Epm2a Htt Pten Ptpn11 Ptprf Ptprs Ssh2

Genes annotated directly: enables, IBA (4):
- Dusp1 (dual specificity phosphatase 1)
- Dusp4 (dual specificity phosphatase 4)
- Dusp5 (dual specificity phosphatase 5)
- Ssh3 (slingshot protein phosphatase 3)

Genes annotated directly: enables, IEA; ISO (10):
Ppm1g Dusp21 Ppm1m Dusp6 Dusp16 Ptpn12 Timm50 Ptpn1 Dusp26 Ppm1b

Further genes annotated to more specific terms (97):
- Acp1 (acid phosphatase 1)
- Acp3 (acid phosphatase 3)
- Acp4 (acid phosphatase 4)
- Bckdk (branched chain ketoacid dehydrogenase kinase)
- Cdc14a (cell division cycle 14A)
- Cdc14b (cell division cycle 14B)
- Cdc25c (cell division cycle 25C)
- Cpped1 (calcineurin-like phosphoesterase domain containing 1)
- Ctdsp1 (CTD small phosphatase 1)
- Ctdsp2 (CTD small phosphatase 2)
- Ctdspl (CTD small phosphatase like)
- Dusp10 (dual specificity phosphatase 10)
- Dusp11 (dual specificity phosphatase 11)
- Dusp13a (dual specificity phosphatase 13A)
- Dusp13b (dual specificity phosphatase 13B)
- Dusp14 (dual specificity phosphatase 14)
- Dusp14l1 (dual specificity phosphatase 14-like 1)
- Dusp15 (dual specificity phosphatase 15)
- Dusp18 (dual specificity phosphatase 18)
- Dusp22 (dual specificity phosphatase 22)
- Dusp23 (dual specificity phosphatase 23)
- Dusp28 (dual specificity phosphatase 28)
- Dusp29 (dual specificity phosphatase 29)
- Dusp8 (dual specificity phosphatase 8)
- Eya1 (EYA transcriptional coactivator and phosphatase 1)
- Eya2 (EYA transcriptional coactivator and phosphatase 2)
- Eya3 (EYA transcriptional coactivator and phosphatase 3)
- Eya4 (EYA transcriptional coactivator and phosphatase 4)
- Fig4 (FIG4 phosphoinositide 5-phosphatase)
- Lck (LCK proto-oncogene, Src family tyrosine kinase)
- Mdp1 (magnesium-dependent phosphatase 1)
- Mtmr1 (myotubularin related protein 1)
- Mtmr14 (myotubularin related protein 14)
- Mtmr2 (myotubularin related protein 2)
- Mtmr3 (myotubularin related protein 3)
- Mtmr4 (myotubularin related protein 4)
- Mtmr7 (myotubularin related protein 7)
- Nit1 (nitrilase 1)
- Pald1 (phosphatase domain containing, paladin 1)
- Pdp1 (pyruvate dehydrogenase phosphatase catalytic subunit 1)
- Pdp2 (pyruvate dehydrogenase phosphatase catalytic subunit 2)
- Pgam5 (PGAM family member 5, mitochondrial serine/threonine protein phosphatase)
- Pgp (phosphoglycolate phosphatase)
- Ppa1 (inorganic pyrophosphatase 1)
- Ppa2 (inorganic pyrophosphatase 2)
- Ppm1k (protein phosphatase, Mg2+/Mn2+ dependent, 1K)
- Ppm1l (protein phosphatase, Mg2+/Mn2+ dependent, 1L)
- Ppp1cc (protein phosphatase 1 catalytic subunit gamma)
- Ppp2cal1 (protein phosphatase 2 catalytic subunit alpha like 1)
- Ppp2r3b (protein phosphatase 2, regulatory subunit B'', beta)
- Ppp3cb (protein phosphatase 3 catalytic subunit beta)
- Ppp3cc (protein phosphatase 3 catalytic subunit gamma)
- Ppp4c (protein phosphatase 4, catalytic subunit)
- Ppp6c (protein phosphatase 6, catalytic subunit)
- Ptk2 (protein tyrosine kinase 2)
- Ptp4a1 (protein tyrosine phosphatase 4A1)
- Ptp4a2 (protein tyrosine phosphatase 4A2)
- Ptp4a2l1 (protein tyrosine phosphatase 4A2 like 1)
- Ptp4a3 (protein tyrosine phosphatase 4A3)
- Ptpdc1 (protein tyrosine phosphatase domain containing 1)
- Ptpn13 (protein tyrosine phosphatase, non-receptor type 13)
- Ptpn14 (protein tyrosine phosphatase, non-receptor type 14)
- Ptpn18 (protein tyrosine phosphatase, non-receptor type 18)
- Ptpn2 (protein tyrosine phosphatase, non-receptor type 2)
- Ptpn21 (protein tyrosine phosphatase, non-receptor type 21)
- Ptpn22 (protein tyrosine phosphatase, non-receptor type 22)
- Ptpn23 (protein tyrosine phosphatase, non-receptor type 23)
- Ptpn3 (protein tyrosine phosphatase, non-receptor type 3)
- Ptpn4 (protein tyrosine phosphatase, non-receptor type 4)
- Ptpn5 (protein tyrosine phosphatase, non-receptor type 5)
- Ptpn6 (protein tyrosine phosphatase, non-receptor type 6)
- Ptpn7 (protein tyrosine phosphatase, non-receptor type 7)
- Ptpn9 (protein tyrosine phosphatase, non-receptor type 9)
- Ptpra (protein tyrosine phosphatase, receptor type, A)
- Ptprb (protein tyrosine phosphatase, receptor type, B)
- Ptprc (protein tyrosine phosphatase, receptor type, C)
- Ptprd (protein tyrosine phosphatase, receptor type, D)
- Ptpre (protein tyrosine phosphatase, receptor type, E)
- Ptprg (protein tyrosine phosphatase, receptor type, G)
- Ptprh (protein tyrosine phosphatase, receptor type, H)
- Ptprj (protein tyrosine phosphatase, receptor type, J)
- Ptprk (protein tyrosine phosphatase, receptor type, K)
- Ptprm (protein tyrosine phosphatase, receptor type, M)
- Ptprn2 (protein tyrosine phosphatase, receptor type N2)
- Ptpro (protein tyrosine phosphatase, receptor type, O)
- Ptprq (protein tyrosine phosphatase, receptor type, Q)
- Ptprr (protein tyrosine phosphatase, receptor type, R)
- Ptprt (protein tyrosine phosphatase, receptor type, T)
- Ptpru (protein tyrosine phosphatase, receptor type, U)
- Ptprv (protein tyrosine phosphatase, receptor type, V)
- Ptprz1 (protein tyrosine phosphatase, receptor type Z1)
- Ripk1 (receptor interacting serine/threonine kinase 1)
- Rngtt (RNA guanylyltransferase and 5'-phosphatase)
- Rpap2 (RNA polymerase II associated protein 2)
- Rprd1b (regulation of nuclear pre-mRNA domain containing 1B)
- Styxl2 (serine/threonine/tyrosine interacting like 2)
- Ubash3b (ubiquitin associated and SH3 domain containing, B)
